Organism: Mus musculus
Source: CellMarker 2.0
Tissue: Sciatic nerve
Condition: normal

Marker genes (5):
- Klrk1 (killer cell lectin-like receptor subfamily K, member 1): experiment (PMID 30503141)
- Ccr5 (C-C motif chemokine receptor 5): experiment (PMID 35058362)
- Ncr1 (natural cytotoxicity triggering receptor 1): experiment (PMID 30503141, 35058362)
- Tcrd (T cell receptor delta chain): experiment (PMID 35058362)
- Nkg7 (natural killer cell group 7 sequence): experiment (PMID 30503141)

Cell type: Natural killer cell, Sciatic nerve
Cell Ontology: CL:0000623
Papers: Mesenchymal Precursor Cells in Adult Nerves Contribute to Mammalian Tissue Repair and Regeneration. Cell stem cell 2019 (PMID 30503141) | Pathogenic TNF-α drives peripheral nerve inflammation in an Aire-deficient model of autoimmunity. Proceedings of the National Academy of Sciences of the United States of America 2022 (PMID 35058362)
